Organism: Bos taurus
Source: Gene Ontology annotations
Aspect: biological process
Evidence codes: IEA electronic annotation; ISS sequence or structural similarity

Genes annotated directly (3):
- NKX3-1 (NK3 homeobox 1): involved in, ISS; IEA
- S100A8 (S100 calcium binding protein A8): involved in, ISS; IEA
- S100A9 (S100 calcium binding protein A9): involved in, IEA; ISS

Genes annotated directly: involved in, IEA (8):
LCK PMAIP1 BCLAF1 GSDME STYXL1 BID NHERF1 BBC3

Genes annotated directly: involved in, ISS (5):
- BAX (BCL2 associated X, apoptosis regulator)
- BECN1 (beclin 1)
- CLU (clusterin)
- DDIT3 (DNA damage inducible transcript 3)
- TP53 (tumor protein p53)

Further genes annotated to more specific terms (9):
FBXW7, MYC, NACC2, PDCD5, RNF183, SFPQ, SIRT1, TP53BP1, VNN1

GO term: positive regulation of intrinsic apoptotic signaling pathway
Any process that activates or increases the frequency, rate or extent of intrinsic apoptotic signaling pathway.
Identifier: GO:2001244
Synonyms: positive regulation of intrinsic apoptotic pathway; positive regulation of intrinsic apoptotic signalling pathway; positive regulation of mitochondrial-mediated apoptotic pathway
Parent terms: is a positive regulation of intracellular signal transduction; is a positive regulation of apoptotic signaling pathway; is a regulation of intrinsic apoptotic signaling pathway
Regulates: positively regulates intrinsic apoptotic signaling pathway
Child terms with annotated genes: positive regulation of oxidative stress-induced intrinsic apoptotic signaling pathway (3); positive regulation of intrinsic apoptotic signaling pathway in response to DNA damage (1); positive regulation of endoplasmic reticulum stress-induced intrinsic apoptotic signaling pathway (2); positive regulation of intrinsic apoptotic signaling pathway by p53 class mediator (3)
